# Activation of PKC Through G Protein-Coupled Receptor

Organism: Mus musculus
Source: SMPDB, Enrichment Map gene sets
Note: members projected from human orthologs

Genes (4):
- Prkca (protein kinase C, alpha)
- Gnaq (guanine nucleotide binding protein, alpha q polypeptide)
- Plcb1 (phospholipase C, beta 1)
- Itpr1 (inositol 1,4,5-trisphosphate receptor 1)

Identifier: SMP0108012
